DG(18:4(6Z,9Z,12Z,15Z)/22:5(7Z,10Z,13Z,16Z,19Z)/0:0)
Homo sapiens, Harmonizome dataset HMDB Metabolites of Enzymes

Link: http://www.hmdb.ca/metabolites/HMDB07352
Set type: metabolite
Association: protein-metabolite associations by manual literature curation
Measurement: association by literature curation

Genes (120):
- PNLIPRP1 (pancreatic lipase related protein 1)
- DGKG (diacylglycerol kinase gamma)
- PRKD3 (protein kinase D3)
- CEL (carboxyl ester lipase)
- TRPC3 (transient receptor potential cation channel subfamily C member 3)
- PLCD1 (phospholipase C delta 1)
- CHN2 (chimerin 2)
- GMIP (GEM interacting protein)
- PNPLA4 (patatin like domain 4, phospholipase and triacylglycerol lipase)
- PITPNM1 (phosphatidylinositol transfer protein membrane associated 1)
- AGK (acylglycerol kinase)
- TRPC7 (transient receptor potential cation channel subfamily C member 7)
- MYO9A (myosin IXA)
- RASGRP4 (RAS guanyl releasing protein 4)
- PLCB4 (phospholipase C beta 4)
- PLCH1 (phospholipase C eta 1)
- AKAP13 (A-kinase anchoring protein 13)
- UNC13B (unc-13 homolog B)
- PRKCA (protein kinase C alpha)
- DGAT2 (diacylglycerol O-acyltransferase 2)
- DAGLB (diacylglycerol lipase beta)
- ARHGEF2 (Rho/Rac guanine nucleotide exchange factor 2)
- LIPC (lipase C, hepatic type)
- PLEKHM1P1 (pleckstrin homology and RUN domain containing M1 pseudogene 1)
- PGS1 (phosphatidylglycerophosphate synthase 1)
- PDZD8 (PDZ domain containing 8)
- ARHGAP29 (Rho GTPase activating protein 29)
- AWAT2 (acyl-CoA wax alcohol acyltransferase 2)
- PLPP3 (phospholipid phosphatase 3)
- PLCZ1 (phospholipase C zeta 1)
- SGMS2 (sphingomyelin synthase 2)
- CDC42BPG (CDC42 binding protein kinase gamma)
- PRKD1 (protein kinase D1)
- SNTG1 (syntrophin gamma 1)
- ROCK2 (Rho associated coiled-coil containing protein kinase 2)
- BRAF (B-Raf proto-oncogene, serine/threonine kinase)
- PRKCI (protein kinase C iota)
- VAV3 (vav guanine nucleotide exchange factor 3)
- PNLIP (pancreatic lipase)
- RASSF1 (Ras association domain family member 1)
- PNLIPRP2 (pancreatic lipase related protein 2 (gene/pseudogene))
- CDS2 (CDP-diacylglycerol synthase 2)
- DGKQ (diacylglycerol kinase theta)
- DGKK (diacylglycerol kinase kappa)
- CDC42BPB (CDC42 binding protein kinase beta)
- DGAT2L6 (diacylglycerol O-acyltransferase 2 like 6)
- CDC42BPA (CDC42 binding protein kinase alpha)
- RAPGEF2 (Rap guanine nucleotide exchange factor 2)
- PRKCE (protein kinase C epsilon)
- PLEKHM3 (pleckstrin homology domain containing M3)
- CHN1 (chimerin 1)
- LPL (lipoprotein lipase)
- VAV1 (vav guanine nucleotide exchange factor 1)
- DAGLA (diacylglycerol lipase alpha)
- CHPT1 (choline phosphotransferase 1)
- PLCD4 (phospholipase C delta 4)
- PLCB1 (phospholipase C beta 1)
- LIPG (lipase G, endothelial type)
- PRKCD (protein kinase C delta)
- PLEKHM1 (pleckstrin homology and RUN domain containing M1)
- DGKI (diacylglycerol kinase iota)
- SGMS1 (sphingomyelin synthase 1)
- KSR1 (kinase suppressor of ras 1)
- STAC3 (SH3 and cysteine rich domain 3)
- KSR2 (kinase suppressor of ras 2)
- STAC (SH3 and cysteine rich domain)
- PRKCG (protein kinase C gamma)
- ROCK1 (Rho associated coiled-coil containing protein kinase 1)
- RAF1 (Raf-1 proto-oncogene, serine/threonine kinase)
- CDIPT (CDP-diacylglycerol--inositol 3-phosphatidyltransferase)
- PCYT1A (phosphate cytidylyltransferase 1A, choline)
- RASGRP1 (RAS guanyl releasing protein 1)
- DGKD (diacylglycerol kinase delta)
- PLCB2 (phospholipase C beta 2)
- PRKCH (protein kinase C eta)
- PLCG1 (phospholipase C gamma 1)
- LIPF (lipase F, gastric type)
- DGKE (diacylglycerol kinase epsilon)
- RASSF5 (Ras association domain family member 5)
- MOGAT3 (monoacylglycerol O-acyltransferase 3)
- ARHGEF28 (Rho guanine nucleotide exchange factor 28)
- CDS1 (CDP-diacylglycerol synthase 1)
- UNC13A (unc-13 homolog A)
- UNC13C (unc-13 homolog C)
- PLCD3 (phospholipase C delta 3)
- LIPE (lipase E, hormone sensitive type)
- PLCH2 (phospholipase C eta 2)
- PNLIPRP3 (pancreatic lipase related protein 3)
- RASGRP2 (RAS guanyl releasing protein 2)
- PRKCZ (protein kinase C zeta)
- MYO9B (myosin IXB)
- DGKH (diacylglycerol kinase eta)
- DGKB (diacylglycerol kinase beta)
- PNPLA3 (patatin like domain 3, 1-acylglycerol-3-phosphate O-acyltransferase)
- PLCG2 (phospholipase C gamma 2)
- CIT (citron rho-interacting serine/threonine kinase)
- MOGAT1 (monoacylglycerol O-acyltransferase 1)
- MOGAT2 (monoacylglycerol O-acyltransferase 2)
- TRPC6 (transient receptor potential cation channel subfamily C member 6)
- DGKA (diacylglycerol kinase alpha)
- PLCB3 (phospholipase C beta 3)
- VAV2 (vav guanine nucleotide exchange factor 2)
- ARHGAP45 (Rho GTPase activating protein 45)
- PNPLA2 (patatin like domain 2, triacylglycerol lipase)
- TNS2 (tensin 2)
- ARAF (A-Raf proto-oncogene, serine/threonine kinase)
- PLCE1 (phospholipase C epsilon 1)
- STAC2 (SH3 and cysteine rich domain 2)
- PLPP2 (phospholipid phosphatase 2)
- DEF8 (differentially expressed in FDCP 8 homolog)
- GAL3ST1 (galactose-3-O-sulfotransferase 1)
- RASGRP3 (RAS guanyl releasing protein 3)
- PLPP1 (phospholipid phosphatase 1)
- DGAT1 (diacylglycerol O-acyltransferase 1)
- AWAT1 (acyl-CoA wax alcohol acyltransferase 1)
- PRKD2 (protein kinase D2)
- PRKCQ (protein kinase C theta)
- PRKCB (protein kinase C beta)
- RACGAP1 (Rac GTPase activating protein 1)
- DGKZ (diacylglycerol kinase zeta)
